PMC10796096__F1
Homo sapiens, Harmonizome dataset PFOCR Pathway Figure Associations 2024

cGAS-STING signaling pathway in amyotrophic lateral sclerosis (ALS) (Pathway Figure Optical Character Recognition, )

Study: PMC10796096
Link: https://pfocr.wikipathways.org/figures/PMC10796096__F1.html
Set type: pathway
Association: protein-pathway associations extracted from figures in published literature
Measurement: association by literature curation

Genes (10):
- C9orf72 (C9orf72-SMCR8 complex subunit)
- CGAS (cyclic GMP-AMP synthase)
- HNRNPA2B1 (heterogeneous nuclear ribonucleoprotein A2/B1)
- IRF3 (interferon regulatory factor 3)
- OPTN (optineurin)
- SOD1 (superoxide dismutase 1)
- SQSTM1 (sequestosome 1)
- TBK1 (TANK binding kinase 1)
- TREM2 (triggering receptor expressed on myeloid cells 2)
- VCP (valosin containing protein)
